# mmu-miR-19b-3p (part 1 of 3)

Organism: Mus musculus
Source: DIANA-TarBase v9

Targets supported by HITS-CLIP (6587):
0610030E20Rik, 1110002E22Rik, 1110059G10Rik, 1600012H06Rik, 1700025G04Rik, 1700066M21Rik, 1700123O20Rik, 1810030O07Rik, 2310009B15Rik, 2310022B05Rik, 2310030G06Rik, 2310033P09Rik, 2310057M21Rik, 2310061I04Rik, 2410004B18Rik, 2510009E07Rik, 2510039O18Rik, 2610008E11Rik, 2610021A01Rik, 2700049A03Rik, 2810408A11Rik, 3425401B19Rik, 4833420G17Rik, 4833439L19Rik, 4930523C07Rik,
4930579G24Rik, 5730409E04Rik, 6030458C11Rik, 9530068E07Rik, A130010J15Rik, A1cf, Aaas, Aacs, Aak1, Aamp, Aar2, Aars1, Aatf, AB124611, Abca2, Abca3, Abca5, Abca6, Abca9, Abcb11, Abcb1a, Abcb7, Abcc2, Abcc3, Abcc4,
Abcc5, Abcd3, Abce1, Abcf2, Abcf3, Abcg1, Abhd10, Abhd13, Abhd14b, Abhd17b, Abhd17c, Abhd18, Abhd2, Abhd3, Abhd4, Abhd6, Abi1, Abi2, Abl2, Ablim1, Abr, Abraxas2, Abtb2, Abtb3, Acaa1a,
Acaca, Acad11, Acadl, Acads, Acadsb, Acadvl, Acap1, Acap2, Acap3, Acat1, Acat2, Acbd3, Acer3, Acly, Aco1, Aco2, Acot13, Acot8, Acox1, Acox2, Acp1, Acp5, Acp6, Acsl1, Acsl3,
Acsl4, Acsl5, Acsm5, Acss2, Acss3, Actb, Actc1, Actl6a, Actn1, Actn3, Actr10, Actr1a, Actr1b, Actr2, Actr3, Actr6, Actr8, Acvr1, Acvr1b, Acvr2a, Acy3, Acyp2, Adam10, Adam11, Adam19,
Adam1a, Adam23, Adam9, Adamts1, Adamts16, Adamts2, Adamts5, Adamts7, Adamtsl3, Adar, Adarb1, Adck1, Adcy1, Adcy3, Adcy6, Adcy7, Add1, Add3, Adgrb3, Adgre5, Adgrg6, Adgrl1, Adgrl2, Adh1, Adh5,
Adipor1, Adipor2, Adk, Adm, Adnp, Adnp2, Ado, Adora2b, Adpgk, Adprh, Adprm, Adrm1b, Adsl, Aebp2, Afap1, Afap1l1, Afdn, Aff1, Aff3, Aff4, Afg1l, Afg3l1, Afg3l2, Afm, Aftph,
Agap1, Agap3, Agfg2, Aggf1, Agl, Ago1, Ago2, Ago3, Agpat3, Agpat5, Agps, Agrn, Agtrap, Ahctf1, Ahcy, Ahcyl1, Ahcyl2, Ahdc1, Ahi1, Ahnak, Ahr, Ahsa2, Ahsg, AI182371, AI597479,
AI837181, AI987944, Aida, Aif1l, Aifm1, Aimp2, Ajuba, AK157302, Ak3, Ak4, Akap1, Akap10, Akap11, Akap13, Akap6, Akap7, Akap8, Akap9, Akirin1, Akirin2, Akr1c12, Akr1c13, Akr1c14, Akr1c6, Akr1e1,
Akt1, Akt2, Akt3, Alb, Alcam, Aldh1a1, Aldh1a7, Aldh1b1, Aldh1l1, Aldh1l2, Aldh2, Aldh3a2, Aldh4a1, Aldh6a1, Aldh9a1, Aldoa, Aldoc, Alg10, Alg11, Alg14, Alg3, Alg6, Alg8, Alkbh1, Alkbh5,
Alkbh8, Alox5, Alpk3, Alyref, Ambra1, Amer1, Amfr, Ammecr1, Amn1, Amot, Amotl2, Ampd2, Ampd3, Amph, Amz2, Anapc1, Anapc10, Anapc4, Anapc5, Angel2, Angpt1, Angptl2, Ank, Ank2, Ank3,
Ankfy1, Ankhd1, Ankib1, Ankle1, Ankle2, Ankmy2, Ankra2, Ankrd10, Ankrd11, Ankrd12, Ankrd13a, Ankrd13c, Ankrd17, Ankrd26, Ankrd27, Ankrd28, Ankrd33b, Ankrd44, Ankrd46, Ankrd49, Ankrd50, Ankrd52, Anks1, Anln, Ano10,
Ano6, Anp32a, Anp32e, Anpep, Antxr2, Anxa1, Anxa2, Anxa3, Anxa5, Anxa6, Anxa7, Anxa8, Aopep, Aox3, Ap1ar, Ap1b1, Ap1g1, Ap1g2, Ap1s2, Ap2a1, Ap2a2, Ap2b1, Ap2s1, Ap3b1, Ap3d1,
Ap3m1, Ap4b1, Ap4e1, Ap5m1, Apaf1, Apbb1ip, Apbb2, Apc, Apeh, Apex1, Apex2, Apip, Aplf, Apln, Aplp2, Apoa5, Apob, Apobec3, Apoh, Apol7a, Apool, App, Appbp2, Appl1, Appl2,
Aqp4, Aqp9, Aqr, Ar, Araf, Arap1, Arap2, Arb2a, Arcn1, Arel1, Arf1, Arf2, Arf3, Arf4, Arf5, Arf6, Arfgap3, Arfgef1, Arfgef2, Arfip2, Arfrp1, Arglu1, Arhgap1, Arhgap12, Arhgap15,
Arhgap18, Arhgap19, Arhgap20, Arhgap21, Arhgap23, Arhgap26, Arhgap28, Arhgap30, Arhgap32, Arhgap35, Arhgap42, Arhgap45, Arhgap5, Arhgdia, Arhgef10, Arhgef11, Arhgef12, Arhgef18, Arhgef2, Arhgef3, Arhgef5, Arhgef6, Arhgef7, Arhgef9, Arid1a,
Arid1b, Arid2, Arid3a, Arid4a, Arid4b, Arid5a, Arid5b, Arih1, Ark2c, Ark2n, Arl1, Arl13b, Arl14ep, Arl15, Arl2bp, Arl4c, Arl5a, Arl5b, Arl6, Arl6ip1, Arl8b, Armc1, Armc8, Armcx1, Armcx2,
Armcx4, Armcx5, Arnt, Arpc1a, Arpc2, Arpc5l, Arpp19, Arrb1, Arrdc1, Arrdc3, Arrdc4, Art2b, Arv1, Arvcf, As3mt, Asah1, Asah2, Asap1, Asb2, Asb3, Asb5, Asb7, Asb8, Ascc2, Ascc3,
Asf1a, Asf1b, Ash1l, Asl, Asns, Aspa, Asph, Aspm, Asrgl1, Ass1, Aste1, Astn2, Asxl1, Asxl2, Atad1, Atad2, Atad2b, Atad3a, Atad5, Ate1, Atf1, Atf2, Atf4, Atf6, Atf7,
Atf7ip, Atg12, Atg14, Atg16l1, Atg2a, Atg2b, Atg4d, Atg5, Atg7, Atg9a, Atic, Atl2, Atm, Atmin, Atn1, Atoh8, Atosa, Atosb, Atp10a, Atp11a, Atp11b, Atp11c, Atp13a1, Atp13a3, Atp1a1,
Atp1a2, Atp1b1, Atp1b2, Atp2a2, Atp2a3, Atp2b1, Atp2b2, Atp2b4, Atp2c1, Atp5f1a, Atp5f1e, Atp5mc3, Atp5pb, Atp5po, Atp6ap1, Atp6ap2, Atp6v0a1, Atp6v0a2, Atp6v0b, Atp6v0e, Atp6v1a, Atp6v1b2, Atp6v1c1, Atp6v1d, Atp6v1e1,
Atp7a, Atp8a1, Atp8b4, Atp9b, Atr, Atraid, Atrip, Atrn, Atrnl1, Atxn1, Atxn1l, Atxn2, Atxn3, Atxn7, Atxn7l1, Atxn7l3b, AU022252, AU040320, AU041133, Aunip, Aup1, Aurka, Aurkb, AW146154, Axin1,
Axin2, Azi2, Azin1, B230219D22Rik, B3galnt1, B3galnt2, B3galt1, B3galt6, B3glct, B3gnt2, B4galt1, B4galt2, B4galt5, B4galt6, B4gat1, Babam1, Bace1, Bach1, Bach2, Bag1, Bag2, Bag3, Bag6, Bahd1, Baiap2l1,
Bak1, Bard1, Basp1, Baz1a, Baz1b, Baz2a, Baz2b, Bbc3, Bbip1, Bbs12, Bbs2, Bbx, BC005537, BC005624, BC024063, BC048507, Bcam, Bcar1, Bcar3, Bcas2, Bcat1, Bckdha, Bcl10, Bcl11b, Bcl2,
Bcl2l13, Bcl2l2, Bcl6, Bcl7a, Bcl7b, Bcl9, Bcl9l, Bclaf1, Bclaf3, Bcor, Bcorl1, Bcs1l, Bdnf, Bdp1, Becn1, Bend3, Bend4, Best3, Bfar, Bgn, Bhlhe40, Bhlhe41, Bicc1, Bicd2, Bicra,
Bicral, Birc2, Birc3, Birc6, Bivm, Blcap, Blm, Blmh, Bltp1, Bltp2, Bltp3b, Blvra, Bmal1, Bmf, Bmi1, Bmp1, Bmp2k, Bmp4, Bmper, Bmpr1a, Bmpr1b, Bmpr2, Bnc2, Bnip2, Bnip3,
Bnip3l, Bod1l, Bphl, Bpnt1, Bpnt2, Braf, Brap, Brca2, Brcc3, Brd1, Brd2, Brd3, Brd3os, Brd4, Brd7, Brd8, Brd9, Brf1, Brf2, Bri3bp, Brinp3, Brip1, Brix1, Brms1l, Brpf3,
Brwd1, Bsdc1, Bsg, Btaf1, Btbd10, Btbd7, Btbd8, Btg2, Btla, Btrc, Bub1, Bub1b, Bub3, Bud31, Bzw1, Bzw2, C1d, C1galt1, C1galt1c1, C1qtnf3, C1qtnf6, C1ra, C1s1, C2cd2, C2cd2l,
C2cd5, C3, C4bp, C6, C87436, C8b, C8g, C9, C9orf72, Ca13, Ca3, Ca5b, Caap1, Cab39, Cabin1, Cacna1c, Cacna1d, Cacna1e, Cacna1s, Cacna2d1, Cacnb1, Cacng3, Cacul1, Cacybp, Cad,
Cadm2, Cadm3, Cadps, Calcoco1, Calcrl, Cald1, Calhm6, Calm1, Calm2, Caln1, Calr, Calu, Camk2b, Camk2d, Camk2g, Camk2n1, Camk2n2, Camk4, Camkk2, Caml, Camsap2, Camta1, Cand1, Canx, Cap1,
Cap2, Capn2, Capn5, Capn6, Capn7, Capns1, Caprin1, Caprin2, Capza1, Capza2, Capzb, Carhsp1, Carm1, Carmil1, Carmil2, Cars1, Casc3, Casd1, Cask, Casp2, Casp3, Casp6, Casp8, Casp8ap2, Casq1,
Cast, Castor2, Casz1, Cat, Cav1, Cav2, Cavin1, Cavin2, Cavin4, Cbfa2t3, Cbfb, Cbl, Cblb, Cblc, Cbll1, Cbln1, Cbr4, Cbx2, Cbx4, Cbx5, Cbx7, Cc2d1a, Cc2d1b, Ccar1, Ccar2,
Ccdc117, Ccdc126, Ccdc127, Ccdc14, Ccdc149, Ccdc171, Ccdc186, Ccdc25, Ccdc34, Ccdc47, Ccdc50, Ccdc59, Ccdc6, Ccdc66, Ccdc71l, Ccdc8, Ccdc80, Ccdc82, Ccdc88a, Ccdc88c, Ccdc93, Ccdc9b, Ccm2, Ccn2, Ccn3,
Ccn4, Ccna2, Ccnb1, Ccnb2, Ccnc, Ccnd2, Ccnd3, Ccndbp1, Ccne2, Ccnf, Ccng1, Ccng2, Ccnh, Ccni, Ccnj, Ccnjl, Ccnk, Ccnl1, Ccnl2, Ccnt1, Ccny, Ccr5, Ccr7, Ccrl2, Ccsap,
Ccser2, Cct4, Cct5, Cct7, Cct8, Ccz1, Cd151, Cd1d1, Cd200, Cd247, Cd24a, Cd274, Cd276, Cd28, Cd2ap, Cd2bp2, Cd37, Cd3g, Cd4, Cd44, Cd47, Cd48, Cd52, Cd53, Cd55,
Cd6, Cd63, Cd69, Cd80, Cd81, Cd84, Cd9, Cd99l2, Cda, Cdc123, Cdc14a, Cdc14b, Cdc16, Cdc20, Cdc23, Cdc25b, Cdc25c, Cdc27, Cdc34, Cdc37l1, Cdc40, Cdc42, Cdc42bpa, Cdc42bpb, Cdc42se2,
Cdc50a, Cdc6, Cdc73, Cdca2, Cdca8, Cdh15, Cdh2, Cdh5, Cdip1, Cdk1, Cdk12, Cdk13, Cdk14, Cdk16, Cdk17, Cdk19, Cdk2, Cdk4, Cdk5r1, Cdk5rap1, Cdk5rap2, Cdk6, Cdkl5, Cdkn1a, Cdkn2aip,
Cdkn2d, Cdo1, Cdon, Cdr2, Cds2, Cdsn, Cdt1, Cdyl, Cdyl2, Ceacam1, Cebpd, Cebpg, Cebpz, Cecr2, Celf1, Celf2, Cemip2, Cenpa, Cenpb, Cenpc1, Cenpe, Cenpf, Cenph, Cenpi, Cenpn,
Cenpp, Cenpq, Cenpx, Cep104, Cep120, Cep135, Cep15, Cep170, Cep170b, Cep19, Cep192, Cep250, Cep290, Cep295, Cep41, Cep55, Cep68, Cep70, Cep76, Cep78, Cep85, Cep85l, Cep97, Cept1, Cerk,
Cers2, Cers6, Cert1, Ces1e, Ces2a, Ces2c, Ces3a, Ces3b, Cetn2, Cetn3, Cfap97, Cfdp1, Cfh, Cfhr1, Cfi, Cfl2, Cflar, Cggbp1, Cgnl1, Cgrrf1, Chac1, Chac2, Champ1, Chchd1, Chchd3,
Chd1, Chd1l, Chd2, Chd3, Chd4, Chd7, Chd8, Chd9, Chdh, Chek1, Chfr, Chic1, Chic2, Chid1, Chka, Chm, Chml, Chmp1a, Chmp1b2, Chmp2b, Chmp3, Chmp4b, Chmp7, Chordc1, Chpt1,
Chrac1, Chrna1, Chrna6, Chrnd, Chst1, Chst11, Chst14, Chst15, Chst2, Chsy1, Chtf18, Chtf8, Chtop, Chuk, Ciao2a, Cibar1, Cic, Cilk1, Cip2a, Cirbp, Cisd2, Cish, Cited2, Ckap2, Ckap2l,
Ckap4, Ckap5, Ckm, Cks1b, Clasp1, Clasp2, Clcf1, Clcn3, Clcn4, Clcn5, Clcn6, Cldn1, Cldn12, Cldnd1, Clec16a, Clec2d, Clec2i, Clec4g, Clic1, Clic4, Clint1, Clip1, Clip4, Clk1, Clk2,
Clk4, Clmn, Cln3, Cln6, Cln8, Clock, Clpb, Clptm1, Clpx, Clspn, Clstn1, Clta, Clu, Cluh, Clybl, Cmah, Cmas, Cmip, Cmpk1, Cmtm4, Cmtm6, Cmtr1, Cmtr2, Cnbp, Cnep1r1,
Cnih1, Cnih4, Cnksr2, Cnn2, Cnn3, Cnnm4, Cnot1, Cnot10, Cnot11, Cnot12, Cnot2, Cnot4, Cnot6, Cnot6l, Cnot7, Cnot8, Cnot9, Cnpy3, Cnr1, Cnst, Cntfr, Cntn1, Coa5, Coasy, Cobll1,
Cog1, Cog3, Cog4, Cog5, Cog6, Cog8, Coil, Col12a1, Col14a1, Col18a1, Col1a1, Col1a2, Col3a1, Col4a2, Col5a1, Col6a1, Col6a3, Col8a1, Col9a3, Colq, Commd1, Commd2, Commd3, Commd8, Copa,
Copb1, Copb2, Copg1, Copg2, Cops2, Cops3, Cops4, Cops6, Cops7a, Cops8, Coq10b, Coq2, Coq8a, Coq9, Coro1a, Coro1b, Coro1c, Coro2a, Cox10, Cox11, Cox15, Cox19, Cox5a, Cox6b1, Cox7a2l,
Cox8a, Cp, Cpd, Cpeb1, Cpeb3, Cpeb4, Cplane1, Cplx2, Cpn2, Cpne1, Cpne2, Cpne3, Cpne8, Cpox, Cpped1, Cpq, Cps1, Cpsf1, Cpsf2, Cpsf3, Cpsf6, Cpsf7, Cpt1a, Cramp1, Crat,
Crbn, Creb1, Creb3l2, Creb3l3, Crebbp, Crebl2, Crebrf, Crebzf, Crem, Crim1, Crip2, Crk, Crkl, Crlf3, Crls1, Crnkl1, Crot, Crp, Crtam, Crtc3, Cry1, Crybg1, Cs, Csad, Cse1l,
Csf1, Csf1r, Csgalnact2, Csk, Csl, Csmd2, Csnk1d, Csnk1e, Csnk1g1, Csnk1g3, Csnk2a1, Cspg5, Cspp1, Csrnp1, Csrp1, Cst3, Cstb, Cstf1, Cstf2, Cstf2t, Cstf3, Ctbp1, Ctc1, Ctcf, Ctdnep1,
Ctdp1, Ctdsp2, Ctdspl, Ctdspl2, Cth, Ctif, Ctla4, Ctnna1, Ctnnal1, Ctnnb1, Ctnnbip1, Ctnnd1, Ctps1, Ctps2, Ctsa, Ctsc, Ctsd, Cttn, Cttnbp2nl, Ctxnd1, Cul1, Cul2, Cul3, Cul4a, Cul4b,
Cul5, Cul7, Cuta, Cux1, Cwc15, Cwc25, Cwf19l2, Cx3cl1, Cxadr, Cxcl12, Cxcr4, Cxxc5, Cyb561a3, Cyb561d1, Cyb561d2, Cyb5a, Cyb5b, Cyb5r1, Cyb5r3, Cyba, Cybc1, Cyfip1, Cyfip2, Cyld, Cyp1a2,
Cyp1b1, Cyp20a1, Cyp26b1, Cyp27a1, Cyp2a12, Cyp2a5, Cyp2d10, Cyp2d26, Cyp2d9, Cyp2e1, Cyp2f2, Cyp3a11, Cyp4a14, Cyp4a31, Cyp51, Cyp7a1, Cyp7b1, Cyp8b1, Cyria, Cyrib, Cystm1, Cyth1, Cyth2, Cyth3, D030056L22Rik,
D16Ertd472e, D5Ertd579e, D8Ertd738e, Daam1, Dab1, Dab2, Dab2ip, Dact1, Dad1, Dag1, Dagla, Dap3, Dapk3, Dars1, Daxx, Dazap1, Dazap2, Dbf4, Dbi, Dbn1, Dbr1, Dbt, Dcaf1, Dcaf10, Dcaf11,
Dcaf12, Dcaf15, Dcaf17, Dcaf5, Dcaf6, Dcaf7, Dcaf8, Dcbld1, Dck, Dclk1, Dclre1b, Dcn, Dcp1a, Dcp2, Dcph1, Dcps, Dctd, Dctn1, Dctn3, Dctn4, Dctn6, Dcun1d2, Dcun1d3, Dcun1d4, Dcun1d5,
Ddah1, Ddb1, Ddc, Ddhd2, Ddi2, Ddit3, Ddit4, Ddost, Ddr1, Ddr2, Ddx1, Ddx11, Ddx19a, Ddx19b, Ddx20, Ddx21, Ddx23, Ddx24, Ddx31, Ddx39b, Ddx3x, Ddx3y, Ddx42, Ddx43, Ddx46,
Ddx5, Ddx50, Ddx52, Ddx54, Ddx55, Ddx6, Decr2, Degs1, Dek, Dele1, Dennd10, Dennd11, Dennd1b, Dennd2b, Dennd2d, Dennd4a, Dennd4b, Dennd4c, Dennd5a, Dennd5b, Dennd6a, Depdc5, Depp1, Deptor, Derl1,
Des, Desi1, Desi2, Dexi, Dgat1, Dgcr2, Dgcr8, Dgka, Dgke, Dgkh, Dgkz, Dglucy, Dguok, Dhcr24, Dhcr7, Dhdds, Dhps, Dhrs3, Dhrs7, Dhrs7b, Dhtkd1, Dhx15, Dhx16, Dhx29, Dhx32,
Dhx35, Dhx36, Dhx40, Dhx57, Dhx8, Dhx9, Diablo, Diaph1, Diaph2, Diaph3, Dicer1, Dido1, Dio1, Dio2, Dip2a, Dip2b, Dip2c, Dipk1a, Dipk2a, Dixdc1, Dlat, Dlc1, Dld, Dlg4, Dlg5,
Dlgap4, Dll1, Dlst, Dlx3, Dmd, Dmrt2, Dmtf1, Dmtn, Dmwd, Dmxl2, Dnaaf10, Dnaaf2, Dnaaf5, Dnaaf9, Dnah7a, Dnah8, Dnaja1, Dnaja2, Dnaja3, Dnaja4, Dnajb1, Dnajb12, Dnajb14, Dnajb4, Dnajb6,
Dnajb9, Dnajc1, Dnajc10, Dnajc11, Dnajc13, Dnajc14, Dnajc15, Dnajc16, Dnajc2, Dnajc21, Dnajc3, Dnajc5, Dnal1, Dnase1l3, Dnm1, Dnm1l, Dnm2, Dnmbp, Dnmt1, Dnmt3a, Dnttip2, Dock10, Dock11, Dock2, Dock3,
Dock4, Dock5, Dock7, Dock8, Dock9, Dok1, Dolk, Donson, Dop1a, Dop1b, Dot1l, Dpf2, Dph6, Dpm1, Dpm3, Dpp3, Dpp4, Dpp8, Dpp9, Dpy19l1, Dpy19l3, Dpy19l4, Dpy30, Dpyd, Dpys,
Dpysl2, Dram2, Drap1, Drg1, Drosha, Dsc2, Dse, Dsel, Dsg2, Dsp, Dst, Dtd1, Dtna, Dtwd1, Dtwd2, Dtx2, Dtx3l, Dtx4, Dusp1, Dusp11, Dusp16, Dusp19, Dusp22, Dusp4, Dusp5,
Dusp6, Dusp7, Dusp8, Dvl2, Dvl3, Dym, Dynap, Dync1h1, Dync1i2, Dync1li1, Dync1li2, Dync2h1, Dynll1, Dynll2, Dynlt3, Dyrk1a, Dyrk2, Dzip3, E130308A19Rik, E2f1, E2f3, E2f4, E2f6, E2f7, E2f8,
Eaf1, Ebag9, Ebf3, Ebna1bp2, Ebp, Ecd, Echs1, Eci2, Ecpas, Ect2, Edc3, Edem1, Edem2, Edem3, Edil3, Edrf1, Eea1, Eed, Eef1a1, Eef1a2, Eef1akmt1, Eef1b2, Eef2, Eefsec, Eeig1,
Eeig2, Eepd1, Efcab14, Efcab6, Efemp2, Efhd2, Efl1, Efna5, Efnb2, Egfr, Egln1, Egln3, Egr1, Egr2, Egr3, Ehbp1, Ehbp1l1, Ehd1, Ehd2, Ehd3, Ehhadh, Ehmt2, Ei24, Eid1, Eif1ad,
Eif1ax, Eif2a, Eif2ak3, Eif2b1, Eif2b5, Eif2s1, Eif2s2, Eif2s3y, Eif3b, Eif3c, Eif3d, Eif3i, Eif3j2, Eif3l, Eif4a3, Eif4a3l2, Eif4e, Eif4e2, Eif4e3, Eif4ebp2, Eif4g1, Eif4g2, Eif4g3, Eif4h, Eif5,
Eif5a, Eif5a2, Eif5b, Eif6, Elac1, Elapor1, Elavl1, Elf1, Elf2, Elf4, Elfn2, Elk1, Elk3, Elk4, Ell2, Elmo1, Elmo2, Elmod1, Elmod2, Eloa, Eloc, Elof1, Elovl1, Elovl4, Elovl5,
Elovl6, Elp1, Elp2, Elp3, Elp4, Elp5, Emb, Emc10, Emc2, Emc3, Emg1, Emilin2, Eml1, Eml4, Emp1, Emp3, Emsy, En2, Enah, Enc1, Endod1, Endog, Eno3, Enox2, Enpp1,
Enpp2, Enpp4, Enpp5, Ensa, Entpd5, Entr1, Entrep3, Eny2, Eola1, Ep300, Epas1, Epb41, Epb41l1, Epb41l2, Epb41l3, Epb41l4b, Epb41l5, Epc1, Epc2, Epcam, Epcip, Epg5, Epha2, Epha4, Epha6,
Ephb1, Ephb3, Ephb4, Ephb6, Ephx1, Ephx2, Epm2aip1, Eprs1, Eps15, Eps15l1, Eps8l2, Erap1, Erbin, Erc1, Ercc4, Ercc6, Ercc6l2, Ereg, Erf, Ergic1, Ergic2, Eri1, Erich1, Erlin1, Erlin2,
Ero1a, Ero1b, Erp44, Errfi1, Esam, Esco1, Esco2, Esd, Esf1, Espl1, Espn, Esr1, Esrp2, Esyt1, Esyt2, Etaa1, Etf1, Etfa, Etfdh, Etfrf1, Ethe1, Etnk1, Etnppl, Ets1, Ets2,
Etv3, Etv6, Evi2a, Evl, Exo1, Exo5, Exoc1, Exoc2, Exoc4, Exoc5, Exoc6, Exoc6b, Exoc8, Exosc10, Exosc3, Exosc8, Exosc9, Exph5, Ext1, Extl2, Extl3, Eya4, Ezh1, Ezh2, Ezr,
F10, F12, F13b, F2, F2r, F2rl1, F2rl2, F3, F5, F9, Faah, Fads2, Fads3, Fads6, Faf2, Fahd1, Fam107b, Fam110b, Fam111a, Fam114a1, Fam114a2, Fam117a, Fam117b, Fam120a, Fam120c,
Fam131b, Fam133b, Fam135a, Fam13b, Fam162a, Fam168a, Fam168b, Fam169b, Fam174a, Fam185a, Fam193a, Fam199x, Fam20a, Fam20b, Fam20c, Fam219a, Fam219b, Fam3c, Fam43a, Fam53b, Fam76a, Fam76b, Fam78a, Fam89b, Fam8a1,
Fam91a1, Fam98a, Fam98b, Fancb, Fancd2, Fanci, Far1, Farp1, Farp2, Farsa, Farsb, Fas, Fastk, Fastkd2, Fastkd5, Fat1, Fat3, Faxc, Fbln2, Fbln5, Fbn1, Fbp1, Fbrs, Fbrsl1, Fbxl14,
Fbxl16, Fbxl17, Fbxl19, Fbxl20, Fbxl3, Fbxl4, Fbxo10, Fbxo11, Fbxo21, Fbxo22, Fbxo25, Fbxo28, Fbxo3, Fbxo30, Fbxo31, Fbxo32, Fbxo33, Fbxo34, Fbxo38, Fbxo45, Fbxo48, Fbxo5, Fbxo7, Fbxo8, Fbxo9,
Fbxw11, Fbxw2, Fbxw7, Fbxw8, Fcho2, Fchsd2, Fdft1, Fem1b, Fermt2, Ferry3, Fez2, Fga, Fgb, Fgd4, Fgd5, Fgd6, Fgf11, Fgf13, Fgf2, Fgf21, Fgf7, Fgfr1, Fgfr1op2, Fgfrl1, Fgg,
Fgl1, Fgl2, Fh1, Fhip1b, Fhip2a, Fhip2b, Fhl1, Fibp, Fignl1, Fignl2, Filip1, Filip1l, Fip1l1, Firrm, Fjx1, Fkbp10, Fkbp15, Fkbp2, Fkbp3, Fkbp5, Fkbp7, Fkbp9, Fli1, Flii, Flna,
Flnb, Flnc, Flot2, Flrt2, Flt1, Flt4, Flvcr1, Fmn1, Fmnl1, Fmnl2, Fmnl3, Fmo1, Fmo3, Fmo5, Fmr1, Fn1, Fnbp1, Fnbp1l, Fnbp4, Fndc1, Fndc10, Fndc3a, Fndc3b, Fnip1, Fnip2,
Focad, Fos, Fosb, Fosl1, Fosl2, Foxj2, Foxj3, Foxk1, Foxk2, Foxn2, Foxn3, Foxo3, Foxo4, Foxp1, Foxp2, Foxq1, Foxred2, Fpgt, Frg1, Frmd4a, Frmd4b, Frmd6, Frmd8, Frrs1, Frrs1l,
Frs2, Fry, Fryl, Fscn1, Fsd1l, Fstl1, Fth1, Fto, Ftsj3, Fubp1, Fubp3, Fundc2, Furin, Fus, Fut9, Fxr1, Fyco1, Fyn, Fyttd1, Fzd1, Fzd3, Fzd6, G0s2, G2e3, G3bp1,
G3bp2, G6pc1, G6pdx, Gaa, Gab1, Gabarap, Gabbr1, Gabbr2, Gabpa, Gabpb1, Gabpb2, Gabra2, Gabra6, Gabrb3, Gad1, Gad2, Gadd45a, Gadd45b, Gadd45g, Gak, Galc, Galnt1, Galnt12, Galnt2, Galnt3,
Galnt6, Galnt7, Galt, Gan, Gap43, Gapvd1, Garre1, Gars1, Gas1, Gas2l1, Gas2l3, Gata3, Gatad2a, Gatad2b, Gatc, Gatd1, Gatm, Gbe1, Gbf1, Gbp2, Gbp4, Gbp5, Gbp7, Gc, Gca,
Gcc2, Gcdh, Gck, Gckr, Gclc, Gclm, Gcnt2, Gcnt4, Gcsh, Gdap2, Gde1, Gdf15, Gdi1, Gdpgp1, Gem, Get1, Get3, Gfi1, Gfm1, Gfm2, Gfod1, Gfpt1, Gfra1, Gga3, Ggact,
Ggnbp2, Ggps1, Ggta1, Ghdc, Ghitm, Ghr, Gid4, Gid8, Gigyf1, Gigyf2, Gimap1, Gimap4, Gimap6, Gimap7, Gimap8, Gimap9, Gin1, Ginm1, Git1, Git2, Gja1, Gjb2, Gjc1, Gla, Glb1l,
Glcci1, Glce, Gldc, Gle1, Gli3, Glod4, Gls, Gls2, Glt8d1, Glud1, Glyctk, Glyr1, Gm12185, Gm20503, Gm20604, Gm28635, Gm2a, Gm32687, Gm35315, Gm37240, Gm4353, Gm45871, Gm49339, Gm49804, Gm527,
Gm57857, Gm7694, Gm8369, Gmds, Gmeb1, Gmeb2, Gmfb, Gmpr2, Gmps, Gna13, Gnai2, Gnai3, Gnaq, Gnas, Gnb1, Gnb4, Gne, Gng12, Gng2, Gnl1, Gnmt, Gnpat, Gnpda1, Gnptab, Gns,
Golga1, Golga3, Golga4, Golga5, Golgb1, Golim4, Golm2, Golph3, Golph3l, Golt1b, Gon4l, Gopc, Gorasp2, Gosr1, Got1, Got2, Gpalpp1, Gpam, Gpatch1, Gpatch2, Gpatch8, Gpbp1, Gpbp1l1, Gpc1, Gpcpd1,
Gpd1, Gpd2, Gper1, Gphn, Gphr, Gpi1, Gpihbp1, Gpld1, Gpm6a, Gpm6b, Gpr108, Gpr132, Gpr146, Gpr155, Gpr158, Gpr161, Gpr171, Gpr174, Gpr18, Gpr180, Gpr183, Gpr34, Gpr39, Gprc5b, Gprc5c,
Gprin3, Gps1, Gpsm1, Gpt, Gpt2, Gpx1, Gramd1a, Gramd1b, Gramd1c, Gramd2b, Gramd4, Grap2, Grb10, Grb14, Grem1, Grhpr, Gria2, Gria4, Grin1, Grin2b, Grk2, Grk3, Grk5, Grk6, Grn,
Grpel1, Grpel2, Grtp1, Gsap, Gse1, Gsk3a, Gsk3b, Gskip, Gspt1, Gsta3, Gstm1, Gstm7, Gstp3, Gstt1, Gstz1, Gtf2a1, Gtf2b, Gtf2f2, Gtf2h1, Gtf2h2, Gtf2h4, Gtf2i, Gtf2ird1, Gtf3c1, Gtf3c4,
Gtpbp1, Gtpbp2, Gucd1, Gucy1a1, Gulo, Gulp1, Gvin1, Gxylt1, Gxylt2, Gyg1, Gys1, Gys2, Gzf1, Gzmb, H13, H1f0, H1f2, H1f3, H2-M3, H2-Q4, H2-Q6, H2-Q7, H2-T22, H2ac15, H2aj,
H2ax, H2bc3, H3c1, H3c14, H3f3a, H3f3b, H4c1, H4c11, H4c16, H6pd, Habp2, Hacd3, Hace1, Hacl1, Hadha, Hadhb, Hagh, Hal, Hapstr1, Hars1, Has2, Haspin, Hat1, Haus2, Haus6,
Hbegf, Hbs1l, Hc, Hccs, Hcfc1, Hcfc1r1, Hcfc2, Hcls1, Hdac4, Hdac6, Hdgfl2, Hdgfl3, Hdlbp, Heatr1, Heatr3, Heatr5a, Heatr5b, Hebp2, Heca, Hectd1, Hectd2, Hectd3, Hectd4, Hecw2, Heg1,
Helb, Hells, Helq, Helz, Helz2, Herc1, Herc2, Herc3, Herc4, Herc6, Herpud1, Herpud2, Hes1, Hgd, Hgf, Hhex, Hibadh, Hibch, Hic1, Hic2, Hid1, Hif1a, Hif3a, Hilpda, Hint1,
Hint3, Hip1, Hipk1, Hipk2, Hipk3, Hira, Hivep1, Hivep2, Hivep3, Hjurp, Hjv, Hk1, Hk2, Hltf, Hmbox1, Hmg20a, Hmga2, Hmgb2, Hmgcr, Hmgcs1, Hmgcs2, Hmgn3, Hmgxb3, Hmgxb4, Hmmr,
Hmox2, Hnf4a, Hnrnpa0, Hnrnpa2b1, Hnrnpab, Hnrnpc, Hnrnpd, Hnrnpdl, Hnrnpf, Hnrnph1, Hnrnph3, Hnrnpk, Hnrnpl, Hnrnpll, Hnrnpm, Hnrnpu, Hnrnpul1, Hnrnpul2, Hoga1, Homer1, Homer3, Hook1, Hook3, Hoxa10, Hoxa7,
Hoxc10, Hoxc11, Hoxc13, Hoxc5, Hoxc6, Hp1bp3, Hpca, Hpf1, Hpgd, Hprt1, Hpse, Hrc, Hs2st1, Hs3st1, Hs3st3b1, Hs6st1, Hs6st2, Hsbp1, Hsd11b1, Hsd17b12, Hsd17b4, Hsd17b7, Hsdl1, Hsdl2, Hsp90b1,
Hspa12a, Hspa13, Hspa14, Hspa1b, Hspa4, Hspa4l, Hspa5, Hspa9, Hspb2, Hspb8, Hspd1, Hspe1, Hspg2, Hsph1, Htatsf1, Htr1b, Htra1, Htra2, Hus1, Huwe1, Hvcn1, Hyal1, Hycc1, Hycc2, Hyou1,
Iars1, Ibtk, Icam2, Ice1, Ice2, Icmt, Icos, Id2, Id3, Id4, Ide, Idh1, Idh3a, Idh3g, Ids, Ier2, Ier3ip1, Iffo1, Iffo2, Ifi209, Ifi44, Ifi47, Ifitm2, Ifnar1, Ifnar2,
Ifng, Ifngr1, Ifrd1, Ift140, Ift172, Ift20, Ift57, Ift70b, Ift80, Igdcc4, Igf1, Igf1r, Igf2bp2, Igf2r, Igfals, Igfbp3, Igfbp4, Igfbp7, Igip, Igsf3, Igtp, Iigp1, Ikbip, Ikbkb, Ikzf1
